incomplete embryo turning
Mus musculus, Mouse Genome Informatics, Mammalian Phenotype annotations of single-gene genotypes

arrest of the axial rotation of the germ layers of the embryo during the primitive streak/early somite stage

Identifier: MP:0001701
Parent terms: is a abnormal embryo turning

Genes whose perturbation gives this phenotype (68):
- Alg5 (ALG5 dolichyl-phosphate beta-glucosyltransferase): Alg5<nero>/Alg5<nero> PMID:15755804
- Pdgfra (platelet derived growth factor receptor, alpha polypeptide): Pdgfra<tm2Sor>/Pdgfra<tm2Sor> PMID:9226440; Pdgfra<tm1Sor>/Pdgfra<tm1Sor> PMID:9226440
- Ubr5 (ubiquitin protein ligase E3 component n-recognin 5): Ubr5<tm1Ckww>/Ubr5<tm1Ckww> PMID:15282321
- Elp1 (elongator complex protein 1): Elp1<Gt(BGB184)Byg>/Elp1<Gt(BGB184)Byg> PMID:19015235
- Lhx1 (LIM homeobox protein 1): Lhx1<tm1Bhr>/Lhx1<tm1Bhr> PMID:7700351
- Ipmk (inositol polyphosphate multikinase): Ipmk<tm1Yrk>/Ipmk<tm1Yrk> PMID:15939867
- Dync2li1 (dynein cytoplasmic 2 light intermediate chain 1): Dync2li1<tm1Aar>/Dync2li1<tm1Aar> PMID:15371312
- Fn1 (fibronectin 1): Fn1<tm2.1Ref>/Fn1<tm2.1Ref> PMID:17591922
- Epb41l5 (erythrocyte membrane protein band 4.1 like 5): Epb41l5<Gt(XC282)Byg>/Epb41l5<lulu> PMID:17507402
- Vangl2 (VANGL planar cell polarity 2): Vangl2<Lp>/Vangl2<Lp> PMID:11440971
- Ttbk2 (tau tubulin kinase 2): Ttbk2<tm1Dral>/Ttbk2<tm1Dral> PMID:21548880
- Kif3b (kinesin family member 3B): Kif3b<tm1Noh>/Kif3b<tm1Noh> PMID:9865700
- Mgat1 (mannoside acetylglucosaminyltransferase 1): Mgat1<tm1Jxm>/Mgat1<tm1Jxm> PMID:8187759
- Huwe1 (HECT, UBA and WWE domain containing 1): Huwe1<Gt(DC0732)Wtsi>/Y
- Ep300 (E1A binding protein p300): Ep300<tm1Dli>/Ep300<tm1Dli> PMID:9590171
- Cyp26a1 (cytochrome P450, family 26, subfamily a, polypeptide 1): Cyp26a1<tm1.1Hmd>/Cyp26a1<tm1.1Hmd> PMID:11157777
- Apc (APC, WNT signaling pathway regulator): Apc<tm3Mmt>/Apc<tm3Mmt> PMID:12645927
- Glmn (glomulin, FKBP associated protein): Glmn<Gt(OST109778)Lex>/Glmn<Gt(OST109778)Lex> PMID:22405651
- Csk (c-src tyrosine kinase): Csk<tm1Sia>/Csk<tm1Sia> PMID:8513497; Csk<tm1Sor>/Csk<tm1Sor> PMID:7685657; Csk<tm2Sia>/Csk<tm2Sia> PMID:8513497
- Mtor (mechanistic target of rapamycin kinase): Mtor<flat>/Mtor<flat> PMID:10079223; Mtor<flat>/Mtor<flat> PMID:11707573
- Stk11 (serine/threonine kinase 11): Stk11<tm1.1Jish>/Stk11<tm1.1Jish> PMID:12060709
- Kif3a (kinesin family member 3A): Kif3a<tm1Noh>/Kif3a<tm1Noh> PMID:10330409
- Smad5 (SMAD family member 5): Smad5<tm1Cxd>/Smad5<tm1Cxd> PMID:10079220
- essa99j1: essa99j1/essa99j1 PMID:15755804
- Pdpk1 (3-phosphoinositide dependent protein kinase 1): Pdpk1<tm1.2Mlw>/Pdpk1<tm1.2Mlw> PMID:12110585
- Setd2 (SET domain containing 2): Setd2<tm1Zhch>/Setd2<tm1Zhch> PMID:20133625
- Yap1 (yes-associated protein 1): Yap1<tm1Smil>/Yap1<tm1Smil> PMID:16354681
- essa1a: essa1a/essa1a PMID:15755804
- Rrn3 (RRN3 RNA polymerase I transcription factor homolog (yeast)): Rrn3<tm1.2Igt>/Rrn3<tm1.2Igt> PMID:15989966
- Pten (phosphatase and tensin homolog): Pten<m1un>/Pten<m1un> PMID:15755804
- Itga5 (integrin alpha 5 (fibronectin receptor alpha)): Itga5<tm1Hyn>/Itga5<tm1Hyn> PMID:7508365
- Rdh10 (retinol dehydrogenase 10 (all-trans)): Rdh10<tm1.1Ics>/Rdh10<tm1.1Ics> PMID:21930923; Rdh10<tm2Ics>/Rdh10<tm2Ics> PMID:21930923
- T (brachyury, T-box transcription factor T): T<Tg(MT2A-Myc)137Misu>/T<Tg(MT2A-Myc)137Misu> PMID:10723731
- Mdfi (MyoD family inhibitor): Mdfi<tm1Krt>/Mdfi<tm1Krt> PMID:9799236
- Ptk7 (PTK7 protein tyrosine kinase 7): Ptk7<chz>/Ptk7<chz> PMID:20704721
- Ptprb (protein tyrosine phosphatase receptor type B): Ptprb<tm1Dgen>/Ptprb<tm1Dgen> PMID:16514057
- Smad1 (SMAD family member 1): Smad1<tm1Rob>/Smad1<tm1Rob> PMID:11566864
- Cd2bp2 (CD2 cytoplasmic tail binding protein 2): Cd2bp2<tm1.2Tbh>/Cd2bp2<tm1.2Tbh> PMID:26082520
- Nckap1 (NCK-associated protein 1): Nckap1<khlo>/Nckap1<khlo> PMID:15755804
- Rapgef2 (Rap guanine nucleotide exchange factor (GEF) 2): Rapgef2<tm1.1Tkat>/Rapgef2<tm1.1Tkat> PMID:17826737
- Cdh5 (cadherin 5): Cdh5<tm1Hub>/Cdh5<tm1Hub> PMID:10207135
- essam2: essam2/essam2 PMID:15755804
- Zeb2 (zinc finger E-box binding homeobox 2): Zeb2<tm1.2Yhi>/Zeb2<tm1.2Yhi> PMID:12522767
- Hacd2 (3-hydroxyacyl-CoA dehydratase 2): Hacd2<tm1b(EUCOMM)Hmgu>/Hacd2<tm1b(EUCOMM)Hmgu> PMID:36693621
- Qki (quaking, KH domain containing RNA binding): Qki<tm1Imeg>/Qki<tm1Imeg> PMID:14706070
- Procr (protein C receptor, endothelial): Procr<tm1Cte>/Procr<tm1Cte> PMID:12218060
- Pnpla6 (patatin-like phospholipase domain containing 6): Pnpla6<tm1Mos>/Pnpla6<tm1Mos> PMID:14749382
- Dad1 (defender against cell death 1): Dad1<tm1Wnt>/Dad1<tm1Wnt> PMID:10720432
- Sufu (SUFU negative regulator of hedgehog signaling): Sufu<tm1Aeb>/Sufu<tm1Aeb> PMID:16155214
- Kat7 (K(lysine) acetyltransferase 7): Kat7<tm1.2Avo>/Kat7<tm1.2Avo> PMID:21149574
- Bmp2 (bone morphogenetic protein 2): Bmp2<tm1Brd>/Bmp2<tm1Brd> PMID:8898212
- Arf4 (ARF GTPase 4): Arf4<Gt(AY0614)Wtsi>/Arf4<Gt(AY0614)Wtsi> PMID:24586199
- Tal1 (T cell acute lymphocytic leukemia 1): Tal1<tm1Wehi>/Tal1<tm1Wehi> PMID:7624372
- Aktip (AKT interacting protein): Fts/Fts PMID:9376323
- nt (no turning deletion region): nt/nt PMID:9466889
- Ss18 (SS18, subunit of BAF chromatin remodeling complex): Ss18<tm1Adg>/Ss18<tm1Adg> PMID:16926188
- Pitx2 (paired-like homeodomain transcription factor 2): Pitx2<tm2Sac>/Pitx2<tm2Sac> PMID:10498698; Pitx2<tm1Jfm>/Pitx2<tm1Jfm> PMID:10499585; Pitx2<tm1Rsd>/Pitx2<tm1Rsd> PMID:10499586
- Opa1 (OPA1, mitochondrial dynamin like GTPase): Opa1<lilr3>/Opa1<lilr3> PMID:20652258
- Smo (smoothened, frizzled class receptor): Smo<bnb>/Smo<bnb> PMID:9636176
- Nr6a1 (nuclear receptor subfamily 6, group A, member 1): Nr6a1<tm1d(EUCOMM)Wtsi>/Nr6a1<tm1d(EUCOMM)Wtsi> PMID:23762465
- Paxip1 (PAX interacting (with transcription-activation domain) protein 1): Paxip1<L5Jcs36>/Paxip1<L5Jcs36> PMID:18710940
- Has2 (hyaluronan synthase 2): Has2<tm1Jam>/Has2<tm1Jam> PMID:10930438
- Disp1 (dispatched RND transporter family member 1): Disp1<tm1Ptch>/Disp1<tm1Ptch> PMID:12421714
- Folr1 (folate receptor alpha): Folr1<tm1Fnn>/Folr1<tm1Fnn> PMID:10508523
- Krit1 (KRIT1, ankyrin repeat containing): Krit1<tm1Dmar>/Krit1<tm1Dmar> PMID:14993192
- Kdm8 (lysine (K)-specific demethylase 8): Kdm8<tm1.2Tasu>/Kdm8<tm1.2Tasu> PMID:22241836
- Ccnf (cyclin F): Ccnf<tm1.1Sje>/Ccnf<tm1.1Sje> PMID:14993286
- Kdm2a (lysine (K)-specific demethylase 2A): Kdm2a<tm1d(KOMP)Mtok>/Kdm2a<tm1d(KOMP)Mtok> PMID:25463925
